Organism: Mus musculus
Source: Gene Ontology annotations
Aspect: biological process
Evidence codes: IMP mutant phenotype

Genes annotated directly (2):
- Pcdh15 (protocadherin 15): acts upstream of or within, IMP PMID:16481439
- Sox2 (SRY (sex determining region Y)-box 2): acts upstream of or within, IMP PMID:15846349

GO term: detection of mechanical stimulus involved in equilibrioception
The series of events involved in equilibrioception in which a mechanical stimulus is received and converted into a molecular signal. During equilibrioception, mechanical stimuli may be in the form of input from pressure receptors or from the labyrinth system of the inner ears.
Identifier: GO:0050973
Synonyms: equilibrioception, detection of mechanical stimulus; equilibrioception, sensory detection of mechanical stimulus; equilibrioception, sensory transduction of mechanical stimulus; sensory detection of mechanical stimulus during equilibrioception; sensory transduction of mechanical stimulus during equilibrioception
Parent terms: is a detection of mechanical stimulus involved in sensory perception; part of equilibrioception
